Organism: Homo sapiens
Source: Orphanet rare diseases and associated genes

Associated genes (1):
- L1CAM (L1 cell adhesion molecule): disease-causing germline mutation(s), PMID:20301657

Disease: X-linked complicated spastic paraplegia type 1
A congenital, X-linked, clinical subtype of L1 syndrome, characterized by spastic paraplegia, mild to moderate intellectual disability and normal brain morphology. This subtype represents the milder end of the L1 syndrome spectrum.
Identifier: ORPHA:306617
Parent terms: is a L1 syndrome
